positive regulation of granzyme B production (GO:0071663)
Mus musculus, miEAA, GO Annotations indirect mature

microRNAs (1):
mmu-miR-181b-5p
